Compounds and their targets, Probes & Drugs
Organism: Homo sapiens

TD-343: CRBN (cellular pActivity 6.43)
BJG-02-098: CRBN (cellular pActivity 6.47)
EM12-SO2Im(4-F): CRBN (cellular pActivity 6.49)
PD237912: CRBN (cellular pActivity 6.5); IRAK4 (cellular pActivity 6.5)
RC-FLT3: CRBN (cellular pActivity 6.52)
PD216549: CRBN (cellular pActivity 6.53); DDB1 (cellular pActivity 6.53); BRD4 (cellular pActivity 8.04)
PD215864: CRBN (cellular pActivity 6.54); ITK (cellular pActivity 6.54)
PD140964: CRBN (cellular pActivity 6.57)
PD140980: CRBN (cellular pActivity 6.57)
PD215270: CRBN (cellular pActivity 6.6); GSPT1 (cellular pActivity 6.6)
PD140963: CRBN (cellular pActivity 6.66)
PD215272: CRBN (cellular pActivity 6.66); GSPT1 (cellular pActivity 6.66)
PD215860: CRBN (cellular pActivity 6.66); ITK (cellular pActivity 6.66)
PROTAC CRBN Degrader-1: CRBN (cellular pActivity 6.67)
PD140969: CRBN (cellular pActivity 6.7)
PD238307: CRBN (cellular pActivity 6.7); CSNK1A1 (cellular pActivity 6.7)
PD238989: CRBN (cellular pActivity 6.75); CSNK1A1 (cellular pActivity 6.75); IKZF1 (cellular pActivity 6.19)
PD140968: CRBN (cellular pActivity 6.78)
PD140971: CRBN (cellular pActivity 6.79)
PD140987: CRBN (cellular pActivity 6.79)
PD215888: CRBN (cellular pActivity 6.85); ITK (cellular pActivity 6.85)
PD172907: CRBN (cellular pActivity 6.86); BRD4 (cellular pActivity 5.56); BRD2 (cellular pActivity 6.1)
PD239015: CRBN (cellular pActivity 6.86); CSNK1A1 (cellular pActivity 6.86)
PD238990: CRBN (cellular pActivity 6.89); CSNK1A1 (cellular pActivity 6.89)
PD140970: CRBN (cellular pActivity 6.9)
PD238992: CRBN (cellular pActivity 6.9); CSNK1A1 (cellular pActivity 6.9)
PD215276: CRBN (cellular pActivity 6.91)
SJ1008030 (TFA): CRBN (cellular pActivity 6.91); JAK2 (cellular pActivity 6.91)
PD140979: CRBN (cellular pActivity 6.92)
PD140983: CRBN (cellular pActivity 6.92)
PD238991: CRBN (cellular pActivity 6.92); CSNK1A1 (cellular pActivity 6.92)
PD141992: CRBN (cellular pActivity 6.94)
PD140973: CRBN (cellular pActivity 6.95)
PD142000: CRBN (cellular pActivity 6.98)
PD238306: CRBN (cellular pActivity 6.98); CSNK1A1 (cellular pActivity 6.98)
TD-156: CRBN (cellular pActivity 7.0)
SJ0040: CRBN (cellular pActivity 7.0); CSNK1A1 (cellular pActivity 7.0)
PD140965: CRBN (cellular pActivity 7.01)
PD140976: CRBN (cellular pActivity 7.01)
PD140978: CRBN (cellular pActivity 7.01)
